Organism: Rattus norvegicus
Source: miEAA, miRBase Seed family mature

microRNAs (1):
- rno-miR-293-3p

microRNA set: GUGCCGC
